Gene class: Favorable prognostic genes in Head and Neck Squamous Cell Carcinoma (TCGA)
Species: Homo sapiens
Database: Human Protein Atlas

Genes (476):
- ACAP1: (potential, p 1.02e-4)
- ACOX3: (potential, p 8.40e-4)
- ADAP2: (potential, p 3.58e-4)
- ADAT3: (potential, p 7.44e-4)
- ADORA2A (adenosine A2a receptor): (potential, p 3.96e-4)
- AGO4 (argonaute RISC component 4): (potential, p 6.20e-4)
- AHCYL2: (potential, p 9.63e-4)
- AHDC1: (potential, p 8.22e-4)
- AHRR: (potential, p 1.51e-4)
- AKNA: (potential, p 6.10e-4)
- ALDH3A1: (potential, p 8.42e-5)
- AMY2B: (potential, p 4.55e-4)
- ANKRD29: (potential, p 9.74e-5)
- ANKRD36C: (potential, p 5.31e-4)
- ANKRD44: (potential, p 3.19e-4)
- ANKS1A: (potential, p 6.34e-4)
- ANO8: (potential, p 3.30e-4)
- AQP1: (potential, p 1.63e-4)
- AQP5: (potential, p 7.60e-5)
- ARAP2: (potential, p 7.64e-4)
- ARHGAP4: (potential, p 2.41e-5)
- ARHGAP45: (potential, p 3.35e-4)
- ARHGAP9 (Rho GTPase activating protein 9): (potential, p 4.36e-4)
- ARID4A: (potential, p 8.06e-4)
- ATP13A4: (potential, p 4.09e-4)
- ATP2A3: (potential, p 4.19e-4)
- ATXN7: (potential, p 3.48e-4)
- BATF: (potential, p 1.03e-4)
- BCL6B: (potential, p 9.41e-4)
- BOC: (potential, p 9.96e-4)
- BRME1: (potential, p 1.39e-4)
- BTG3: (potential, p 7.68e-4)
- C12orf56 (chromosome 12 open reading frame 56): (potential, p 6.66e-5)
- CALML5: (potential, p 2.75e-5)
- CAMP: (potential, p 1.08e-4)
- CBFA2T3: (potential, p 2.29e-4)
- CBX7: (potential, p 6.29e-4)
- CCDC15: (potential, p 4.56e-4)
- CCDC39 (coiled-coil domain 39 molecular ruler complex subunit): (potential, p 3.46e-4)
- CCDC88B: (potential, p 6.20e-4)
- CCL11: (potential, p 4.29e-4)
- CCL22: (potential, p 2.41e-4)
- CCNL2: (potential, p 6.52e-4)
- CCR4: (potential, p 7.29e-7)
- CCR5: (potential, p 3.32e-4)
- CCR6: (potential, p 1.07e-4)
- CCR7: (potential, p 3.90e-6)
- CD164L2: (potential, p 4.13e-4)
- CD19: (potential, p 1.36e-5)
- CD2: (potential, p 3.95e-4)
- CD247: (potential, p 4.82e-4)
- CD27: (potential, p 4.01e-6)
- CD28: (potential, p 6.76e-4)
- CD38: (potential, p 1.51e-4)
- CD3D: (potential, p 1.09e-4)
- CD3E: (potential, p 3.77e-4)
- CD5: (potential, p 6.45e-6)
- CD6: (potential, p 1.42e-5)
- CD79A: (potential, p 3.21e-5)
- CD79B: (potential, p 4.85e-4)
- CDKN2A: (potential, p 6.09e-5)
- CENPP: (potential, p 1.19e-4)
- CEP95: (potential, p 6.82e-4)
- CERS4: (potential, p 6.31e-4)
- CIC: (potential, p 6.53e-4)
- CIMAP1B: (potential, p 3.05e-4)
- CLEC10A: (potential, p 5.61e-6)
- CLEC14A: (potential, p 3.34e-5)
- CLEC2D: (potential, p 4.00e-4)
- CLEC3B: (potential, p 6.65e-4)
- CNTRL: (potential, p 3.61e-4)
- CORO1A: (potential, p 6.02e-5)
- COX4I2: (potential, p 1.24e-5)
- CPEB3: (potential, p 1.94e-4)
- CPNE5 (copine 5): (potential, p 4.60e-4)
- CSF2RA (colony stimulating factor 2 receptor subunit alpha): (potential, p 8.00e-4)
- CSF2RB: (potential, p 4.95e-4)
- CST7: (potential, p 1.93e-4)
- CSTA: (potential, p 7.58e-4)
- CTLA4: (potential, p 1.13e-4)
- CUL9: (potential, p 1.85e-4)
- CXCL13: (potential, p 4.02e-4)
- CXCR3 (C-X-C motif chemokine receptor 3): (potential, p 7.61e-4)
- CXCR6: (potential, p 2.66e-4)
- CYTH1: (potential, p 7.57e-4)
- DCLRE1C: (potential, p 9.22e-5)
- DDX3Y: (potential, p 1.01e-4)
- DNM2: (potential, p 5.81e-4)
- DOT1L: (potential, p 5.68e-4)
- E2F2: (potential, p 8.26e-4)
- EEIG2: (potential, p 9.64e-4)
- ENDOU: (potential, p 8.86e-4)
- ENSG00000267001: (potential, p 2.81e-4)
- ENSG00000278263: (potential, p 3.94e-4)
- ENSG00000281179: (potential, p 1.15e-4)
- EPC1 (enhancer of polycomb 1): (potential, p 3.44e-4)
- EPHX3 (epoxide hydrolase 3): (potential, p 4.04e-5)
- ESR1: (potential, p 1.23e-4)
- ETV7: (potential, p 2.44e-4)
- EVA1C: (potential, p 5.17e-4)
- EVPLL: (potential, p 9.04e-6)
- FAM193B: (potential, p 9.24e-5)
- FAM53B: (potential, p 2.67e-5)
- FAM78A: (potential, p 2.81e-4)
- FBXL12: (potential, p 4.98e-4)
- FBXO48: (potential, p 3.27e-4)
- FCGBP: (potential, p 1.22e-6)
- FCHO2: (potential, p 1.55e-4)
- FCHSD2: (potential, p 3.74e-4)
- FCRL5: (potential, p 4.64e-5)
- FCRLA: (potential, p 2.93e-4)
- FDCSP: (potential, p 2.66e-4)
- FGD3: (potential, p 1.79e-7)
- FOXN1: (potential, p 2.25e-4)
- FOXP3: (potential, p 2.20e-4)
- FRAT1: (potential, p 1.45e-4)
- FUT2: (potential, p 4.34e-4)
- FUT6: (potential, p 3.21e-4)
- FUT7 (fucosyltransferase 7): (potential, p 1.57e-5)
- GGA2: (potential, p 4.19e-4)
- GHRL (ghrelin and obestatin prepropeptide): (potential, p 3.74e-5)
- GIMAP1: (potential, p 4.80e-4)
- GIMAP6: (potential, p 6.37e-4)
- GIMAP7: (potential, p 6.41e-4)
- GLTPD2: (potential, p 2.12e-4)
- GNG8: (potential, p 9.39e-5)
- GPANK1 (G-patch domain and ankyrin repeats 1): (potential, p 6.47e-4)
- GPR132: (potential, p 6.41e-4)
- GPR15: (potential, p 1.97e-6)
- GPR171: (potential, p 2.02e-4)
- GPRIN2: (potential, p 5.44e-4)
- GRAP: (potential, p 1.55e-5)
- GRAP2: (potential, p 2.28e-4)
- GZMH: (potential, p 6.07e-4)
- GZMM: (potential, p 5.19e-8)
- HLA-DMA: (potential, p 3.27e-4)
- HOOK1: (potential, p 5.38e-4)
- HSD11B1L: (potential, p 2.83e-4)
- ICAM3: (potential, p 2.35e-4)
- ICOS: (potential, p 6.45e-4)
- IGFLR1 (IGF like family receptor 1): (potential, p 6.66e-5)
- IGHA1: (potential, p 1.23e-4)
- IGHG1: (potential, p 2.46e-4)
- IGHG2 (immunoglobulin heavy constant gamma 2 (G2m marker)): (potential, p 8.19e-5)
- IGHG3: (potential, p 7.56e-5)
- IGHG4: (potential, p 6.88e-4)
- IGHJ1: (potential, p 9.88e-4)
- IGHM: (potential, p 5.16e-6)
- IGHV1-2: (potential, p 9.19e-5)
- IGHV1-58: (potential, p 3.45e-4)
- IGHV1OR15-1: (potential, p 1.15e-4)
- IGHV2-5: (potential, p 2.14e-4)
- IGHV3-11: (potential, p 3.02e-5)
- IGHV3-13 (immunoglobulin heavy variable 3-13): (potential, p 8.85e-7)
- IGHV3-20: (potential, p 6.50e-4)
- IGHV3-30: (potential, p 1.09e-4)
- IGHV3-33: (potential, p 3.60e-5)
- IGHV3-48: (potential, p 3.17e-4)
- IGHV3-49: (potential, p 5.41e-5)
- IGHV3-53: (potential, p 3.32e-4)
- IGHV3-72: (potential, p 3.80e-4)
- IGHV3-73: (potential, p 8.72e-4)
- IGHV3OR16-17: (potential, p 3.85e-4)
- IGHV3OR16-9: (potential, p 1.46e-4)
- IGHV4-28: (potential, p 1.54e-4)
- IGHV4-30-2: (potential, p 1.02e-4)
- IGHV4-4: (potential, p 1.11e-5)
- IGHV4-59: (potential, p 3.28e-5)
- IGHV4-61: (potential, p 1.11e-4)
- IGHV7-4-1: (potential, p 9.14e-4)
- IGHV7-81 (immunoglobulin heavy variable 7-81 (non-functional)): (potential, p 5.07e-4)
- IGKC: (potential, p 4.66e-4)
- IGKJ1: (potential, p 1.03e-4)
- IGKJ3: (potential, p 9.14e-4)
- IGKJ5: (potential, p 2.45e-4)
- IGKV1-12: (potential, p 7.45e-4)
- IGKV1-16: (potential, p 5.40e-4)
- IGKV1-17: (potential, p 1.79e-4)
- IGKV1-27: (potential, p 4.56e-4)
- IGKV1-33: (potential, p 1.21e-4)
- IGKV1-37: (potential, p 4.04e-5)
- IGKV1-39: (potential, p 2.93e-5)
- IGKV1-5: (potential, p 5.94e-4)
- IGKV1-6: (potential, p 5.72e-4)
- IGKV1-9: (potential, p 4.97e-4)
- IGKV1D-12: (potential, p 6.19e-4)
- IGKV1D-33: (potential, p 9.63e-5)
- IGKV1D-39: (potential, p 2.58e-5)
- IGKV1D-43: (potential, p 1.04e-4)
- IGKV2-24: (potential, p 1.11e-4)
- IGKV2-28: (potential, p 3.57e-5)
- IGKV2-30: (potential, p 3.49e-5)
- IGKV2D-28: (potential, p 1.63e-5)
- IGKV2D-40: (potential, p 2.94e-6)
- IGKV3-11: (potential, p 6.14e-5)
- IGKV3D-11: (potential, p 2.70e-4)
- IGKV3D-15: (potential, p 4.94e-4)
- IGKV3OR2-268: (potential, p 5.32e-4)
- IGKV4-1: (potential, p 8.42e-4)
- IGKV5-2: (potential, p 6.14e-5)
- IGKV6-21: (potential, p 3.61e-4)
- IGKV6D-21: (potential, p 1.36e-5)
- IGLC1: (potential, p 4.22e-5)
- IGLC2: (potential, p 2.12e-4)
- IGLC3: (potential, p 4.07e-4)
- IGLC7: (potential, p 2.98e-4)
- IGLJ1: (potential, p 9.46e-4)
- IGLJ2: (potential, p 1.54e-5)
- IGLJ3: (potential, p 8.60e-4)
- IGLJ7: (potential, p 1.75e-4)
- IGLL5: (potential, p 5.40e-5)
- IGLV1-36: (potential, p 6.22e-4)
- IGLV1-40: (potential, p 4.27e-5)
- IGLV1-44: (potential, p 7.57e-5)
- IGLV1-47: (potential, p 3.49e-4)
- IGLV1-50: (potential, p 2.04e-4)
- IGLV1-51: (potential, p 1.48e-4)
- IGLV10-54: (potential, p 4.49e-5)
- IGLV2-11: (potential, p 8.44e-5)
- IGLV2-14: (potential, p 4.87e-4)
- IGLV2-8 (immunoglobulin lambda variable 2-8): (potential, p 5.79e-5)
- IGLV3-1: (potential, p 5.40e-4)
- IGLV3-10: (potential, p 4.80e-4)
- IGLV3-12: (potential, p 3.03e-4)
- IGLV3-16: (potential, p 3.94e-6)
- IGLV3-21: (potential, p 1.58e-6)
- IGLV3-25: (potential, p 3.02e-4)
- IGLV3-27: (potential, p 7.69e-7)
- IGLV3-9: (potential, p 4.91e-5)
- IGLV4-3 (immunoglobulin lambda variable 4-3): (potential, p 3.65e-4)
- IGLV4-60: (potential, p 6.77e-5)
- IGLV4-69 (immunoglobulin lambda variable 4-69): (potential, p 8.65e-5)
- IGLV6-57: (potential, p 3.42e-5)
- IGLV7-43: (potential, p 2.18e-4)
- IGLV8-61: (potential, p 7.15e-4)
- IGLV9-49: (potential, p 1.94e-5)
- IKZF1: (potential, p 6.63e-5)
- IL12RB1: (potential, p 1.36e-4)
- IL12RB2: (potential, p 8.72e-4)
- IL16: (potential, p 3.10e-4)
- IL20RA: (potential, p 1.91e-4)
- INKA1: (potential, p 2.80e-4)
- INMT: (potential, p 9.19e-4)
- INPP5B: (potential, p 3.03e-4)
- INPP5D: (potential, p 7.21e-5)
- IRF4: (potential, p 1.15e-6)
- ITGAL: (potential, p 8.09e-4)
- ITGB7: (potential, p 1.09e-4)
- JAK3: (potential, p 1.89e-4)
- JAML: (potential, p 6.22e-4)
- JCHAIN: (potential, p 1.40e-6)
- KDM2B: (potential, p 6.51e-4)
- KDM5D: (potential, p 1.32e-4)
- KIF15: (potential, p 6.03e-4)
- KIF24: (potential, p 7.34e-4)
- KLF2 (KLF transcription factor 2): (potential, p 5.36e-4)
- KLHL6: (potential, p 3.13e-4)
- KLRB1: (potential, p 4.39e-4)
- KRABD2: (potential, p 3.16e-5)
- LAT: (potential, p 6.26e-4)
- LAX1: (potential, p 1.45e-4)
- LCK: (potential, p 4.77e-4)
- LIMD2: (potential, p 7.56e-4)
- LIPE: (potential, p 1.04e-4)
- LORICRIN: (potential, p 6.62e-5)
- LPIN2: (potential, p 5.62e-4)
- LRRN4CL: (potential, p 8.50e-4)
- LY9: (potential, p 1.37e-4)
- LYZ: (potential, p 8.96e-4)
- MAGIX: (potential, p 3.02e-4)
- MANEAL: (potential, p 4.71e-4)
- MAP2K7 (mitogen-activated protein kinase kinase 7): (potential, p 1.01e-4)
- MAP4K1: (potential, p 9.20e-4)
- MARCHF2: (potential, p 8.91e-4)
- MASP1: (potential, p 8.75e-6)
- MAST3: (potential, p 8.09e-4)
- MAST4: (potential, p 1.07e-4)
- MAU2: (potential, p 3.35e-4)
- MBLAC1: (potential, p 1.69e-4)
- MDFIC: (potential, p 8.87e-4)
- MEGF6: (potential, p 2.30e-4)
- MEI1: (potential, p 8.55e-4)
- MEIS1: (potential, p 3.56e-5)
- MFAP4: (potential, p 3.73e-4)
- MICA (MHC class I polypeptide-related sequence A): (potential, p 2.51e-4)
- MMP25: (potential, p 9.34e-5)
- MOXD1: (potential, p 3.75e-4)
- MS4A1: (potential, p 9.96e-7)
- MXD4: (potential, p 4.29e-4)
- MYO1G: (potential, p 5.46e-4)
- MYSM1: (potential, p 7.82e-4)
- MZB1 (marginal zone B and B1 cell specific protein): (potential, p 1.29e-4)
- NAV2: (potential, p 1.81e-4)
- NCALD: (potential, p 9.03e-4)
- NDOR1: (potential, p 8.64e-4)
- NFKBID: (potential, p 2.00e-4)
- NKTR: (potential, p 6.80e-4)
- NKX2-3: (potential, p 6.79e-4)
- NLGN4Y: (potential, p 7.77e-5)
- NPB: (potential, p 7.31e-4)
- NR2C2 (nuclear receptor subfamily 2 group C member 2): (potential, p 9.69e-5)
- NR2C2AP: (potential, p 9.07e-4)
- NUDT3: (potential, p 8.87e-4)
- OGT: (potential, p 1.00e-3)
- OSR2: (potential, p 1.95e-4)
- OTOP3: (potential, p 6.69e-4)
- OTUD3 (OTU deubiquitinase 3): (potential, p 7.61e-4)
- P2RY10 (P2Y receptor family member 10): (potential, p 7.98e-5)
- P2RY8: (potential, p 1.88e-4)
- PASK: (potential, p 2.67e-4)
- PCED1A: (potential, p 1.40e-4)
- PCP2: (potential, p 1.96e-4)
- PDCD1: (potential, p 4.39e-4)
- PDGFRA: (potential, p 6.22e-5)
- PIKFYVE (phosphoinositide kinase, FYVE-type zinc finger containing): (potential, p 9.29e-4)
- PITPNM3: (potential, p 1.94e-6)
- PKD1: (potential, p 4.25e-4)
- PLA2G3 (phospholipase A2 group III): (potential, p 2.61e-4)
- PLCG2: (potential, p 7.20e-4)
- PLCXD1: (potential, p 7.45e-4)
- PLD4: (potential, p 8.97e-5)
- PLGLB1 (plasminogen like B1): (potential, p 5.53e-4)
- PLVAP: (potential, p 7.04e-4)
- PNOC: (potential, p 1.82e-4)
- PNPLA6: (potential, p 7.06e-4)
- PPFIA3: (potential, p 2.87e-4)
- PPP1R16B: (potential, p 1.40e-4)
- PPP1R3E: (potential, p 2.31e-4)
- PRDM15: (potential, p 1.00e-4)
- PRF1: (potential, p 4.55e-4)
- PRP4K: (potential, p 6.10e-4)
- PRSS12: (potential, p 3.90e-4)
- PTPN7: (potential, p 1.03e-4)
- PTPRCAP: (potential, p 4.90e-6)
- PVRIG (PVR related immunoglobulin domain containing): (potential, p 3.33e-4)
- RAB11FIP4: (potential, p 1.77e-4)
- RAB3D: (potential, p 7.93e-4)
- RABEP2: (potential, p 7.99e-4)
- RAD9A: (potential, p 7.89e-4)
- RAMP2: (potential, p 6.63e-4)
- RAMP3: (potential, p 3.96e-4)
- RANBP9: (potential, p 6.75e-4)
- RASA2: (potential, p 7.21e-4)
- RASAL3: (potential, p 7.56e-4)
- RASGEF1B: (potential, p 9.14e-4)
- RASGRP3: (potential, p 6.07e-4)
- RASIP1: (potential, p 2.23e-4)
- REC8: (potential, p 7.60e-4)
- RFX1: (potential, p 6.02e-4)
- RGL4: (potential, p 2.46e-4)
- RHOF: (potential, p 8.32e-6)
- RINL: (potential, p 9.70e-4)
- RIPOR3: (potential, p 1.73e-5)
- ROBO1: (potential, p 1.50e-4)
- RORC: (potential, p 5.45e-5)
- RPS6KA5: (potential, p 4.38e-4)
- RUFY3: (potential, p 9.63e-5)
- S1PR2: (potential, p 2.29e-4)
- S1PR4: (potential, p 4.92e-7)
- SCNN1D: (potential, p 1.56e-4)
- SELP: (potential, p 2.91e-4)
- SELPLG: (potential, p 9.12e-4)
- SEMA5A: (potential, p 1.71e-4)
- SENP7: (potential, p 3.68e-4)
- SEPTIN1 (septin 1): (potential, p 1.80e-5)
- SESN1 (sestrin 1): (potential, p 5.49e-4)
- SFI1: (potential, p 9.67e-4)
- SFRP1: (potential, p 1.79e-4)
- SFT2D2: (potential, p 8.40e-4)
- SH2D1A: (potential, p 4.46e-4)
- SH2D3C: (potential, p 8.67e-4)
- SHMT1: (potential, p 7.26e-4)
- SIRPG: (potential, p 2.62e-4)
- SIT1: (potential, p 3.96e-5)
- SLAMF1: (potential, p 3.16e-5)
- SLAMF6: (potential, p 1.25e-4)
- SLC25A10: (potential, p 7.69e-4)
- SLC26A9: (potential, p 3.29e-5)
- SLC35E2B: (potential, p 2.72e-4)
- SMAP2: (potential, p 2.99e-4)
- SMCR8: (potential, p 7.07e-4)
- SMG6: (potential, p 2.75e-4)
- SMIM14: (potential, p 3.32e-4)
- SMIM5: (potential, p 3.55e-4)
- SNRK: (potential, p 3.01e-4)
- SPIB: (potential, p 4.52e-5)
- SPINK6: (potential, p 3.02e-4)
- SPOCK2: (potential, p 3.56e-5)
- ST6GALNAC1: (potential, p 1.11e-4)
- STAG3: (potential, p 2.55e-4)
- STAR: (potential, p 2.56e-4)
- SYNJ1: (potential, p 6.41e-4)
- TBC1D10C (TBC1 domain family member 10C): (potential, p 1.11e-4)
- TCEA3: (potential, p 1.37e-4)
- TCL1A: (potential, p 6.88e-4)
- TCP11: (potential, p 1.73e-6)
- TEKTIP1: (potential, p 4.05e-4)
- TESC: (potential, p 5.15e-4)
- TESK2: (potential, p 8.84e-4)
- TESPA1: (potential, p 2.69e-4)
- TIA1: (potential, p 2.59e-4)
- TIGIT: (potential, p 8.85e-6)
- TMC8: (potential, p 8.07e-5)
- TMEM156: (potential, p 7.31e-4)
- TMEM220: (potential, p 3.03e-5)
- TNFRSF11B: (potential, p 9.17e-4)
- TNFRSF17: (potential, p 2.70e-6)
- TNFRSF18: (potential, p 9.25e-5)
- TNFRSF4: (potential, p 2.18e-6)
- TP53INP1: (potential, p 2.45e-4)
- TPSAB1: (potential, p 4.17e-5)
- TRAC: (potential, p 3.04e-4)
- TRAF1: (potential, p 8.79e-4)
- TRAF3IP3: (potential, p 5.44e-4)
- TRAV12-2 (T cell receptor alpha variable 12-2): (potential, p 5.40e-4)
- TRAV13-1: (potential, p 2.86e-5)
- TRAV2: (potential, p 4.16e-4)
- TRAV21: (potential, p 9.19e-4)
- TRAV38-2DV8: (potential, p 7.24e-5)
- TRAV4 (T cell receptor alpha variable 4): (potential, p 4.67e-4)
- TRAV8-4: (potential, p 2.58e-4)
- TRAV9-2: (potential, p 5.50e-5)
- TRBC1: (potential, p 4.91e-5)
- TRBJ1-5: (potential, p 9.12e-5)
- TRBJ2-2P: (potential, p 1.66e-4)
- TRBJ2-3: (potential, p 7.53e-4)
- TRBV2: (potential, p 4.02e-4)
- TRBV29-1: (potential, p 1.14e-4)
- TRBV6-5: (potential, p 4.85e-5)
- TRBV7-9: (potential, p 2.76e-4)
- TTC13: (potential, p 7.73e-4)
- UBN2: (potential, p 4.96e-4)
- UNC13B: (potential, p 1.16e-4)
- UNC13D (unc-13 homolog D): (potential, p 1.17e-4)
- UNK: (potential, p 4.12e-4)
- USP49: (potential, p 2.50e-4)
- USP9Y: (potential, p 1.33e-5)
- UTY: (potential, p 8.45e-6)
- UVSSA: (potential, p 1.12e-4)
- VCAM1: (potential, p 2.57e-4)
- VILL: (potential, p 4.29e-5)
- VMAC: (potential, p 5.11e-4)
- WDFY4: (potential, p 2.31e-5)
- WDR37: (potential, p 2.10e-4)
- WDR47: (potential, p 7.69e-4)
- WDR90: (potential, p 4.80e-4)
- YJU2B: (potential, p 9.57e-4)
- YPEL1 (yippee like 1): (potential, p 2.03e-4)
- ZAP70: (potential, p 2.33e-5)
- ZBP1: (potential, p 2.00e-4)
- ZBTB49: (potential, p 2.04e-4)
- ZFP69: (potential, p 5.45e-4)
- ZFR2: (potential, p 1.80e-4)
- ZFY: (potential, p 8.16e-5)
- ZMAT5: (potential, p 5.60e-4)
- ZNF101: (potential, p 2.28e-4)
- ZNF20: (potential, p 5.43e-5)
- ZNF224: (potential, p 5.96e-4)
- ZNF266: (potential, p 1.91e-5)
- ZNF326: (potential, p 3.41e-4)
- ZNF335: (potential, p 3.51e-4)
- ZNF347: (potential, p 6.13e-5)
- ZNF414: (potential, p 6.78e-6)
- ZNF426: (potential, p 9.20e-4)
- ZNF541: (potential, p 1.75e-5)
- ZNF557 (zinc finger protein 557): (potential, p 7.22e-7)
- ZNF558: (potential, p 9.51e-5)
- ZNF589 (zinc finger protein 589): (potential, p 7.04e-4)
- ZNF599: (potential, p 4.86e-4)
- ZNF700: (potential, p 5.43e-5)
- ZNF799 (zinc finger protein 799): (potential, p 6.51e-4)
- ZNF823 (zinc finger protein 823): (potential, p 1.50e-4)
- ZNF846: (potential, p 2.71e-5)
- ZNF862: (potential, p 6.69e-4)
- ZNF879: (potential, p 3.54e-4)
- ZSWIM4: (potential, p 3.28e-4)
